increased QRS amplitude
Mus musculus, Mouse Genome Informatics, Mammalian Phenotype annotations of single-gene genotypes

increased in the size (height or maximum displacement) of the largest-amplitude portion of the ECG, caused by currents generated when the ventricles depolarize prior to their contraction, suggesting ventricular excitation defects

Identifier: MP:0010634
Synonyms: increased R wave amplitude
Parent terms: is a abnormal QRS complex

Genes whose perturbation gives this phenotype (2):
- Col1a1 (collagen, type I, alpha 1): Col1a1<Aga2>/Col1a1<+> PMID:22589248
- Kcnq1 (potassium voltage-gated channel, subfamily Q, member 1): Kcnq1<tm2Kpfe>/Kcnq1<tm2Kpfe> PMID:15498462
